Organism: Homo sapiens
Source: Probes & Drugs

Targets (4):
- KDM4E (lysine demethylase 4E): biochemical pActivity 4.55
- LMNA (lamin A/C): biochemical pActivity 4.45
- MAPT (microtubule associated protein tau): biochemical pActivity 4.5
- SMPD1 (sphingomyelin phosphodiesterase 1): biochemical pActivity 4.85

Compound: WAY-621001
